Organism: Mus musculus
Source: miEAA, GO Annotations indirect mature

microRNAs (8):
- mmu-miR-324-3p
- mmu-miR-27a-3p
- mmu-miR-362-5p
- mmu-miR-223-3p
- mmu-miR-149-5p
- mmu-miR-136-5p
- mmu-miR-25-3p
- mmu-miR-182-5p

microRNA set: Parkin-FBXW7-Cul1 ubiquitin ligase complex (GO:1990452)
